GO term: mevalonate kinase activity
Species: Dictyostelium discoideum
Database: Gene Ontology annotations
Description: Catalysis of the reaction: (R)-mevalonate + ATP = (R)-5-phosphomevalonate + ADP + 2 H+.
Identifier: GO:0004496
Parent terms: is a kinase activity; is a phosphotransferase activity, alcohol group as acceptor
Aspect: molecular function
Evidence codes: IBA biological aspect of ancestor; IEA electronic annotation; ISS sequence or structural similarity

Genes annotated directly (1):
- mvk (mevalonate kinase): enables, IEA; ISS; IBA
